# increased anti-single stranded dna antibody level

Organism: Mus musculus (genes given as human orthologs)
Source: Harmonizome dataset MPO Gene-Phenotype Associations
Set type: phenotype
Association: gene-phenotype associations from phenotyping studies of knockout mice
Measurement: association by various assays depending on phenotype

increase in the level of antibodies that recognize single stranded DNA (Mammalian Phenotype Ontology, MP_0004771)

Genes (18):
- BCL2L11 (BCL2 like 11)
- C4A (complement C4A (Chido/Rodgers blood group))
- CD276 (CD276 molecule)
- CD72 (CD72 molecule)
- CD79A (CD79a molecule)
- CDKN1A (cyclin dependent kinase inhibitor 1A)
- FAS (Fas cell surface death receptor)
- GADD45A (growth arrest and DNA damage inducible alpha)
- HLA-DQB1 (major histocompatibility complex, class II, DQ beta 1)
- IKZF3 (IKAROS family zinc finger 3)
- IL6ST (interleukin 6 cytokine family signal transducer)
- PGAP3 (post-GPI attachment to proteins phospholipase 3)
- RO60 (Ro60, Y RNA binding protein)
- SCARF1 (scavenger receptor class F member 1)
- SIAE (sialic acid acetylesterase)
- THBS1 (thrombospondin 1)
- TRAF3IP2 (TRAF3 interacting protein 2)
- WAS (WASP actin nucleation promoting factor)

Link: http://www.informatics.jax.org/searches/Phat.cgi?id=MP:0004771
